Secretoglobins (SCGB)
Homo sapiens, HGNC gene groups

References: PMID:22155607.

Identifier: HGNC group 734

Members (17):
- SCGB1D1 (secretoglobin family 1D member 1)
- SCGB1A1 (secretoglobin family 1A member 1)
- SCGB2B1P (secretoglobin family 2B member 1, pseudogene)
- SCGB1D2 (secretoglobin family 1D member 2)
- SCGB3A1 (secretoglobin family 3A member 1)
- SCGB2B2 (secretoglobin family 2B member 2)
- SCGB1D4 (secretoglobin family 1D member 4)
- SCGB2A2 (secretoglobin family 2A member 2)
- SCGB1B1P (secretoglobin family 1B member 1, pseudogene)
- SCGB2B3P (secretoglobin family 2B member 3, pseudogene)
- SCGB2A1 (secretoglobin family 2A member 1)
- SCGB1B3P (secretoglobin family 1B member 3, pseudogene)
- SCGB1C1 (secretoglobin family 1C member 1)
- SCGB1B2P (secretoglobin family 1B member 2, pseudogene)
- SCGB3A2 (secretoglobin family 3A member 2)
- SCGB1C2 (secretoglobin family 1C member 2)
- SCGB1D5P (secretoglobin family 1D member 5, pseudogene)
